Disease: Fluoride Poisoning
Species: Homo sapiens
Database: DisGeNET, all sources
UMLS: C0016325
Class: Injury or Poisoning

Score 0.3 or more (1):
- CDKN2A (cyclin dependent kinase inhibitor 2A)

Score 0.1 to 0.3 (5):
- ATP5F1E (ATP synthase F1 subunit epsilon)
- ATP5PO (ATP synthase peripheral stalk subunit OSCP)
- GLI1 (GLI family zinc finger 1)
- SHH (sonic hedgehog signaling molecule)
- SMO (smoothened, frizzled class receptor)
